# hereditary sensory neuropathy type 2C

Organism: Caenorhabditis elegans
Source: Alliance of Genome Resources disease annotations
Evidence codes: IEA electronic annotation

A hereditary sensory and autonomic neuropathy type 2 characterized by peripheral nerve degeneration and progressive distal sensory loss that has material basis in homozygous or compound heterozygous mutation in the KIF1A gene on chromosome 2q37.

Associated genes (1):
- unc-104 (Kinesin-like protein unc-104): implicated via orthology, IEA based on KIF1A (Hsa)

Identifier: DOID:0070147
Synonyms: hereditary sensory and autonomic neuropathy type 2C; hereditary sensory and autonomic neuropathy type IIC; hereditary sensory neuropathy, type IIC; HSAN2C; HSN2C
Parent terms: is a hereditary sensory and autonomic neuropathy type 2
